Organism: Homo sapiens
Source: GenCC gene-disease validity submissions

Genes (1):
- PALB2 (partner and localizer of BRCA2): strong (autosomal dominant, Genomics England PanelApp) PMID:30558719; strong (autosomal dominant, Labcorp Genetics (formerly Invitae)) PMID:17200668 PMID:17200672

Disease: pancreatic cancer, susceptibility to, 3
Identifier: MONDO:0013236
